Organism: Homo sapiens
Source: Enrichr library Rare Diseases AutoRIF Gene Lists
Set type: genes associated with a disease
Resource: https://amp.pharm.mssm.edu/geneshot/

Genes (85):
MEN1, EIF4E, GPI, AIP, CD4, PTH, GDNF, CA2, HP, IGF2, RNF40, AKT1S1, MAK, LGALS3, AP2S1, HMGA1, RGS8, CRP, SUV39H1, BAP1, IGF1, CDKN1B, CDKN2A, EZH2, NODAL,
SMAD4, LEO1, GFRA1, TP53, WNT5A, VDR, SDHB, VHL, PAF1, TYR, VIP, TNF, NPS, FGFR1, MARCO, ACTN2, CDKN1C, PTHLH, HMGA2, PKD2, TRMT1L, PRKAR1A, TG, C3, MSC,
CYP19A1, ACTN3, MKI67, CDC25C, IGFBP4, ACE, CDKN2D, GNAS, NF1, CDKN2C, GCM2, CTR9, POT1, DLD, PTEN, CASR, CEACAM5, RNF20, UCHL1, FAP, PRUNE2, CDC73, HPD, EIF4EBP3, HMGCS2,
GNA11, CDKN1A, MTOR, CCK, MYC, RET, APC, POLE, RB1, FGF23

Set: Hyperparathyroidism-jaw tumor syndrome
